Organism: Homo sapiens
Source: Harmonizome dataset DisGeNET Gene-Disease Associations
Set type: disease
Association: gene-disease associations curated from genetic association studies
Measurement: genetic association by data aggregation from genome-wide association and other genetic association studies

Genes (112):
- IL1A (interleukin 1 alpha)
- BRD4 (bromodomain containing 4)
- CLCNKB (chloride voltage-gated channel Kb)
- GATA3 (GATA binding protein 3)
- ASRGL1 (asparaginase and isoaspartyl peptidase 1)
- ELN (elastin)
- ALMS1 (ALMS1 centrosome and basal body associated protein)
- DCT (dopachrome tautomerase)
- SRP54 (signal recognition particle 54)
- HLA-DRB1 (major histocompatibility complex, class II, DR beta 1)
- ATRNL1 (attractin like 1)
- GCM2 (GCM transcription factor 2)
- GNA11 (G protein subunit alpha 11)
- KCNQ1 (potassium voltage-gated channel subfamily Q member 1)
- SBDS (SBDS ribosome maturation factor)
- SLC12A3 (solute carrier family 12 member 3)
- PEX3 (peroxisomal biogenesis factor 3)
- CLCN5 (Cl-/H+ antiporter 5)
- HSD11B2 (hydroxysteroid 11-beta dehydrogenase 2)
- IHH (Indian hedgehog signaling molecule)
- AMMECR1 (AMMECR nuclear protein 1)
- TLR4 (toll like receptor 4)
- MEFV (MEFV innate immunity regulator, pyrin)
- PYCARD (PYD and CARD domain containing)
- SLC34A3 (solute carrier family 34 member 3)
- CA2 (carbonic anhydrase 2)
- FBN1 (fibrillin 1)
- HOGA1 (4-hydroxy-2-oxoglutarate aldolase 1)
- CYLD (CYLD lysine 63 deubiquitinase)
- FAM20A (FAM20A golgi associated secretory pathway pseudokinase)
- GTF2IRD1 (GTF2I repeat domain containing 1)
- COL4A3 (collagen type IV alpha 3 chain)
- TBC1D24 (TBC1 domain family member 24)
- IL1B (interleukin 1 beta)
- CYP24A1 (cytochrome P450 family 24 subfamily A member 1)
- GH1 (growth hormone 1)
- LGI1 (leucine rich glioma inactivated 1)
- CLPB (ClpB family mitochondrial disaggregase)
- ENPP1 (ectonucleotide pyrophosphatase/phosphodiesterase 1)
- SLC4A1 (solute carrier family 4 member 1 (Diego blood group))
- SLC3A1 (solute carrier family 3 member 1)
- ATP6V0A4 (ATPase H+ transporting V0 subunit a4)
- FGL1 (fibrinogen like 1)
- HPS1 (HPS1 biogenesis of lysosomal organelles complex 3 subunit 1)
- PHEX (phosphate regulating endopeptidase X-linked)
- CST3 (cystatin C)
- AGXT (alanine--glyoxylate aminotransferase)
- SLC12A1 (solute carrier family 12 member 1)
- SLC34A1 (solute carrier family 34 member 1)
- RFC2 (replication factor C subunit 2)
- DNAJC21 (DnaJ heat shock protein family (Hsp40) member C21)
- SLC26A3 (solute carrier family 26 member 3)
- VIPAS39 (VPS33B interacting protein, apical-basolateral polarity regulator, spe-39 homolog)
- CD44 (CD44 molecule (IN blood group))
- STS (steroid sulfatase)
- CYP2R1 (cytochrome P450 family 2 subfamily R member 1)
- TBL2 (transducin beta like 2)
- TRPM6 (transient receptor potential cation channel subfamily M member 6)
- BSND (barttin CLCNK type accessory subunit beta)
- IGF2 (insulin like growth factor 2)
- VAX2 (ventral anterior homeobox 2)
- CCL27 (C-C motif chemokine ligand 27)
- KCNJ1 (potassium inwardly rectifying channel subfamily J member 1)
- MYO5B (myosin VB)
- GTF2I (general transcription factor IIi)
- AP3B1 (adaptor related protein complex 3 subunit beta 1)
- RAPGEF5 (Rap guanine nucleotide exchange factor 5)
- GALNT3 (polypeptide N-acetylgalactosaminyltransferase 3)
- ABCC6 (ATP binding cassette subfamily C member 6)
- POMC (proopiomelanocortin)
- CLIP2 (CAP-Gly domain containing linker protein 2)
- CASR (calcium sensing receptor)
- STX3 (syntaxin 3)
- HNF4A (hepatocyte nuclear factor 4 alpha)
- CDC73 (cell division cycle 73)
- CYP27B1 (cytochrome P450 family 27 subfamily B member 1)
- ATP6V1B1 (ATPase H+ transporting V1 subunit B1)
- PDLIM3 (PDZ and LIM domain 3)
- CLDN19 (claudin 19)
- PTH1R (parathyroid hormone 1 receptor)
- BTNL2 (butyrophilin like 2)
- FAH (fumarylacetoacetate hydrolase)
- ALPL (alkaline phosphatase, biomineralization associated)
- GRHPR (glyoxylate and hydroxypyruvate reductase)
- MEN1 (menin 1)
- TNMD (tenomodulin)
- SLC26A1 (solute carrier family 26 member 1)
- MT-CO2 (mitochondrially encoded cytochrome c oxidase II)
- LRP2 (LDL receptor related protein 2)
- ANXA2 (annexin A2)
- PTGS2 (prostaglandin-endoperoxide synthase 2)
- VPS33B (VPS33B late endosome and lysosome associated)
- PTH (parathyroid hormone)
- MRGPRF (MAS related GPR family member F)
- LIMK1 (LIM domain kinase 1)
- OCRL (OCRL inositol polyphosphate-5-phosphatase)
- MAP1LC3B (microtubule associated protein 1 light chain 3 beta)
- CLDN10 (claudin 10)
- TWNK (twinkle mtDNA helicase)
- SLPI (secretory leukocyte peptidase inhibitor)
- RBFOX2 (RNA binding fox-1 homolog 2)
- NAT10 (N-acetyltransferase 10)
- PIGT (phosphatidylinositol glycan anchor biosynthesis class T)
- CLDN16 (claudin 16)
- TRPV5 (transient receptor potential cation channel subfamily V member 5)
- TRPV6 (transient receptor potential cation channel subfamily V member 6)
- CDKN1C (cyclin dependent kinase inhibitor 1C)
- NLRP3 (NLR family pyrin domain containing 3)
- BAZ1B (bromodomain adjacent to zinc finger domain 1B)
- SLC5A1 (solute carrier family 5 member 1)
- ALPP (alkaline phosphatase, placental)
- SPP1 (secreted phosphoprotein 1)

Set: Nephrocalcinosis
Link: https://www.disgenet.org/browser/0/1/0/C0027709
